Organism: Aspergillus nidulans FGSC A4
Source: Gene Ontology annotations
Aspect: molecular function
Evidence codes: IBA biological aspect of ancestor; IEA electronic annotation

Genes annotated directly (1):
- rmt2: enables, IBA; IEA

GO term: protein arginine N5-methyltransferase activity
Catalysis of the transfer of a methyl group from S-adenosyl-L-methionine to the delta-nitrogen atom of peptidyl-arginine residues. The reaction is S-adenosyl-L-methionine + [protein]-L-arginine = S-adenosyl-L-homocysteine + [protein]-N5-methyl-L-arginine.
Identifier: GO:0019702
Synonyms: protein arginine N5-methylase activity; protein-arginine delta-N-methyltransferase activity; protein-arginine N5-methyltransferase activity; type IV PRMT activity; type IV protein arginine methyltransferase activity
Parent terms: is a protein-arginine N-methyltransferase activity
